# Chromosome 8

Organism: Gallus gallus
Source: miEAA, miRBase Chromosomes mature

microRNAs (43):
- gga-miR-101-2-5p
- gga-miR-6623-3p
- gga-miR-1721
- gga-miR-1801
- gga-miR-1562-5p
- gga-miR-214
- gga-miR-1675
- gga-miR-181b-5p
- gga-miR-181b-1-3p
- gga-miR-1809
- gga-miR-1655-3p
- gga-miR-6665-5p
- gga-miR-1618-3p
- gga-miR-1761
- gga-miR-1620
- gga-miR-181a-3p
- gga-miR-101-3p
- gga-miR-12282-3p
- gga-miR-199-5p
- gga-miR-1665
- gga-miR-6647-5p
- gga-miR-6653-3p
- gga-miR-199-3p
- gga-miR-1618-5p
- gga-miR-1655-5p
- gga-miR-6561-3p
- gga-miR-214b-3p
- gga-miR-6561-5p
- gga-miR-12282-5p
- gga-miR-12281-3p
- gga-miR-6549-5p
- gga-miR-181a-5p
- gga-miR-137-5p
- gga-miR-1610
- gga-miR-1633
- gga-miR-6549-3p
- gga-miR-214b-5p
- gga-miR-1595-5p
- gga-miR-6622-3p
- gga-miR-1589
- gga-miR-1562-3p
- gga-miR-1595-3p
- gga-miR-137-3p
